Organism: Rattus norvegicus
Source: Gene Ontology annotations
Aspect: molecular function
Evidence codes: IBA biological aspect of ancestor; IDA direct assay; IEA electronic annotation; ISO sequence orthology

Genes annotated directly (4):
- Acadl: enables, IEA
- Acadvl: enables, IDA PMID:1730632; IEA; IBA; ISO
- Acad11: enables, IEA; ISO
- Acad9: enables, ISO

GO term: very-long-chain fatty acyl-CoA dehydrogenase activity
Catalysis of the reaction: a very-long-chain 2,3-saturated fatty acyl-CoA + H+ + oxidized [electron-transfer flavoprotein] = a very-long-chain (2E)-enoyl-CoA + reduced [electron-transfer flavoprotein]. A very long-chain fatty acid has an aliphatic tail containing more than 22 carbons.
Identifier: GO:0017099
Synonyms: very long-chain-acyl-CoA dehydrogenase activity; very-long-chain acyl-CoA dehydrogenase activity
Parent terms: is a acyl-CoA dehydrogenase activity
